PPP2R3A (Homo sapiens): relations recorded in MSigDB transcription factor motif sets

PPP2R3A has its expression controlled by ESRRA; FOXA1; FOXD1; FOXF2; FOXO4; FOXQ1; GATA1; HMGA1; HNF4A; LEF1; LMO2; MEF2A; MYOD1; NR3C1; PDX1; POU2F1; REPIN1; RUNX1; SP1; SRF; STAT5A; STAT5B; TCF12; XBP1.